# Chronic granulomatous disease

Organism: Homo sapiens
Source: Orphanet rare diseases and associated genes

A rare primary immunodeficiency, mainly affecting phagocytes, which is characterized by an increased susceptibility to severe and recurrent bacterial and fungal infections, along with the development of granulomas.

Associated genes (6):
- CYBA (cytochrome b-245 alpha chain): disease-causing germline mutation(s), PMID:22876374
- CYBB (cytochrome b-245 beta chain): disease-causing germline mutation(s), PMID:22876374
- CYBC1 (cytochrome b-245 chaperone 1): disease-causing germline mutation(s) (loss of function), PMID:30361506
- NCF1 (neutrophil cytosolic factor 1): disease-causing germline mutation(s), PMID:22876374
- NCF2 (neutrophil cytosolic factor 2): disease-causing germline mutation(s), PMID:22876374
- NCF4 (neutrophil cytosolic factor 4): disease-causing germline mutation(s), PMID:22876374

Identifier: ORPHA:379
Parent terms: is a Rare immune disease with inflammatory bowel disease; is a Genetic immune deficiency with skin involvement; is a Rare genetic disorder of the visual organs; is a Non-syndromic congenital phagocyte functional defect; is a Secondary interstitial lung disease specific to childhood associated with a granulomatous disease; is a Immune deficiency with skin involvement; is a Systemic diseases with anterior uveitis; is a Systemic diseases with posterior uveitis; is a Systemic diseases with panuveitis
